# negative regulation of autophagy (GO:0010507)

Organism: Rattus norvegicus
Source: miEAA, GO Annotations indirect mature

microRNAs (11):
rno-miR-1-3p, rno-miR-106b-5p, rno-miR-124-3p, rno-miR-15b-5p, rno-miR-16-5p, rno-miR-17-5p, rno-miR-29a-3p, rno-miR-29c-3p, rno-miR-30a-5p, rno-miR-34a-5p, rno-miR-98-5p
